Organism: Mus musculus
Source: miEAA, GO Annotations indirect mature

microRNAs (20):
mmu-miR-181a-5p, mmu-miR-1942, mmu-miR-297a-5p, mmu-miR-297b-5p, mmu-miR-297c-5p, mmu-miR-30e-5p, mmu-miR-329-3p, mmu-miR-343, mmu-miR-3473c, mmu-miR-362-3p, mmu-miR-466b-5p, mmu-miR-466c-5p, mmu-miR-466f-3p, mmu-miR-466i-3p, mmu-miR-466o-5p, mmu-miR-466q, mmu-miR-467f, mmu-miR-511-3p, mmu-miR-669c-3p, mmu-miR-6908-3p

microRNA set: regulation of translational elongation (GO:0006448)
